# negative regulation of neuroinflammatory response

Organism: Mus musculus
Source: Gene Ontology annotations
Aspect: biological process
Evidence codes: IBA biological aspect of ancestor; IDA direct assay; IEA electronic annotation; IMP mutant phenotype; ISO sequence orthology

Any process that stops, prevents or reduces the frequency, rate or extent of neuroinflammatory response.

Genes annotated directly (9):
- Cd200 (CD200 molecule): involved in, IMP (occurs in nervous system) PMID:11099416; IBA; ISO
- Cd200l1 (CD200 molecule like 1): involved in, IBA
- Cd200r1 (CD200 receptor 1): involved in, ISO
- Ifnb1 (interferon beta 1, fibroblast): involved in, ISO
- Igf1 (insulin-like growth factor 1): involved in, IEA; ISO
- Nr1d1 (nuclear receptor subfamily 1, group D, member 1): involved in, IMP PMID:30792350
- Sbno1 (strawberry notch 1): involved in, IMP PMID:39343943
- Tnfrsf1b (tumor necrosis factor receptor superfamily, member 1b): involved in, IMP (occurs in oligodendrocyte precursor cell; occurs in oligodendrocyte) PMID:27147664; IBA
- Trem2 (triggering receptor expressed on myeloid cells 2): involved in, IDA (occurs in striatum) PMID:29407460; IMP (occurs in mature microglial cell) PMID:31134514; IMP (happens during cellular response to glucose stimulus; happens during cellular response to hypoxia; occurs in mature microglial cell) PMID:31900229; IEA; 1 more

Further genes annotated to more specific terms (6):
- Cst7 (cystatin F (leukocystatin))
- Cx3cl1 (C-X3-C motif chemokine ligand 1)
- Grn (granulin)
- Ldlr (low density lipoprotein receptor)
- Syt11 (synaptotagmin XI)
- Tafa3 (TAFA chemokine like family member 3)

Identifier: GO:0150079
Parent terms: is a negative regulation of inflammatory response; is a regulation of neuroinflammatory response
Regulates: negatively regulates neuroinflammatory response
Child terms with annotated genes: negative regulation of astrocyte activation (3); negative regulation of microglial cell activation (7)
